Compound: TCS 46b
Species: Homo sapiens
Database: Probes & Drugs

Targets (5):
- ADRA1B (adrenoceptor alpha 1B): biochemical pActivity 6.3
- DRD2 (dopamine receptor D2): biochemical pActivity 5.58
- ADRA1D (adrenoceptor alpha 1D): biochemical pActivity 6.3
- ADRA1A (adrenoceptor alpha 1A): biochemical pActivity 6.3
- GRIN1 (glutamate ionotropic receptor NMDA type subunit 1): cellular pActivity 6.37
